Organism: Drosophila melanogaster
Source: FlyEnrichr library GO Biological Process GeneRIF
Set type: genes linked to the term through PubMed papers that mention both

Genes (10):
- 249869
- Cdk1 (Cyclin-dependent kinase 1)
- CoRest (CoRest)
- dpp (decapentaplegic)
- fu (fused)
- N (Notch)
- numb (numb)
- p115 (p115)
- spdo (sanpodo)
- Tctp (Translationally controlled tumor protein)

Gene list: positive regulation of mitotic cell cycle (GO:0045931)
